# Perifoveal hypoautofluorescence

Organism: Homo sapiens
Source: Human Phenotype Ontology gene annotations

Decreased amount of autofluorescence (emission of fluorescent light from ocular structures in the absence of sodium fluorescein) in the retina in the region surrounding the fovea.

Genes with this phenotype in their diseases (2):
- KIZ (kizuna centrosomal protein): retinitis pigmentosa 69 (OMIM:615780, 1/1)
- RPGR (retinitis pigmentosa GTPase regulator): retinitis pigmentosa 3 (OMIM:300029, 4/4)

Identifier: HP:0034272
Parent terms: is a Hypoautofluorescent retinal lesion
